Disease: Spontaneous pneumothorax
Species: Homo sapiens
Database: DisGeNET, all sources
UMLS: C0149781
Class: Disease or Syndrome

Score 0.3 or more (1):
FLCN

Score 0.1 to 0.3 (4):
COL3A1 FBN1 TGFBR2 DNAH11

Score below 0.1, mostly text-mined (25):
- MMP9 (matrix metallopeptidase 9)
- ERBB2 (erb-b2 receptor tyrosine kinase 2)
- GABPA (GA binding protein transcription factor subunit alpha)
- GZMB (granzyme B)
- HIF1A (hypoxia inducible factor 1 subunit alpha)
- HLA-B (major histocompatibility complex, class I, B)
- HMOX1 (heme oxygenase 1)
- MMP2 (matrix metallopeptidase 2)
- MSMB (microseminoprotein beta)
- MT-CO1 (mitochondrially encoded cytochrome c oxidase I)
- MT-CO2 (mitochondrially encoded cytochrome c oxidase II)
- NFE2L2 (NFE2 like bZIP transcription factor 2)
- SERPINA1 (serpin family A member 1)
- PSPN (persephin)
- PSPH (phosphoserine phosphatase)
- PTGS1 (prostaglandin-endoperoxide synthase 1)
- PTGS2 (prostaglandin-endoperoxide synthase 2)
- REG1A (regenerating family member 1 alpha)
- STXBP3 (syntaxin binding protein 3)
- TGFB1 (transforming growth factor beta 1)
- RIDA (reactive intermediate imine deaminase A)
- FBLN5 (fibulin 5)
- BHD
- BPIFA2 (BPI fold containing family A member 2)
- MTCO2P12 (MT-CO2 pseudogene 12)
